# CEFTAZIDIME

Organism: Homo sapiens
Source: Probes & Drugs

Targets (10):
- AMPC: inhibitor; covalent
- BLACTX-M-14: inhibitor; covalent
- BLAOXA-160: inhibitor; covalent
- BLAOXA-225: inhibitor; covalent
- BLAR1: inhibitor; covalent
- CTX-M-14: inhibitor; covalent
- FTSI: inhibitor; covalent
- KPC-2: inhibitor; covalent
- OXA-48: inhibitor; covalent
- PBPB: inhibitor; covalent
